Relations of Homo sapiens LIMS1 in MSigDB transcription factor motif sets, through Pathway Commons

LIMS1 has its expression controlled by ELF1; GATA6; MSX1; PAX4; VSX1.